Organism: Caenorhabditis elegans
Source: WormBase phenotype annotations

Genes whose perturbation gives this phenotype (1):
- rde-8 (RNase NYN domain-containing protein): (allele) WBPaper00046393

Phenotype: 22G RNA expression reduced
Animals exhibit lowered levels of any or all of the clades of 22G RNA molecules, compared to control.
Identifier: WBPhenotype:0002253
Parent terms: is a RNA expression variant
